Organism: Homo sapiens
Source: GenCC gene-disease validity submissions

Genes (1):
- EOMES (eomesodermin): supportive (autosomal recessive, Orphanet) PMID:17353897; limited (autosomal recessive, G2P) PMID:17353897

Disease: microcephaly-polymicrogyria-corpus callosum agenesis syndrome
Identifier: MONDO:0015745
